increased sarcoma incidence
Mus musculus, Mouse Genome Informatics, Mammalian Phenotype annotations of single-gene genotypes

greater than the expected number of a connective tissue neoplasm associated with the proliferation of embryonically-derived mesodermal cells, occurring in a specific population in a given time period

Identifier: MP:0002032
Parent terms: is a increased malignant tumor incidence
Child terms with annotated genes: increased leiomyosarcoma incidence (4); increased rhabdomyosarcoma incidence (4); increased hemangiosarcoma incidence (26); increased osteosarcoma incidence (13); increased histiocytic sarcoma incidence (26); increased odontosarcoma incidence (4); increased fibrosarcoma incidence (12)

Genes whose perturbation gives this phenotype (52):
- Ifng (interferon gamma): Ifng<tm1Ts>/Ifng<tm1Ts> PMID:12093877
- Fdxr (ferredoxin reductase): Fdxr<tm1Xch>/Fdxr<+> PMID:28747430
- Pms2 (PMS1 homolog2, mismatch repair system component): Pms2<tm1Lisk>/Pms2<tm1Lisk> PMID:7628019; Pms2<tm1.1Wed>/Pms2<tm1.1Wed> PMID:20624957; Pms2<tm1Lisk>/Pms2<tm1Lisk> PMID:17785530
- Srpx (sushi-repeat-containing protein): Srpx<tm1Hzi>/Srpx<tm1Hzi> PMID:17088259
- Slc33a1 (solute carrier family 33 (acetyl-CoA transporter), member 1): Slc33a1<tm1.1Lpu>/Slc33a1<+> PMID:24828632
- Htatip2 (HIV-1 Tat interactive protein 2): Htatip2<tm1Hx>/Htatip2<tm1Hx> PMID:14695192
- Smurf2 (SMAD specific E3 ubiquitin protein ligase 2): Smurf2<Gt(RRA098)Byg>/Smurf2<Gt(RRA098)Byg> PMID:22552287
- Mad1l1 (MAD1 mitotic arrest deficient 1-like 1): Mad1l1<tm1.1Ktj>/Mad1l1<+> PMID:17210695
- Pold1 (polymerase (DNA directed), delta 1, catalytic subunit): Pold1<tm1Bdp>/Pold1<tm1Bdp> PMID:11385474
- Trim62 (tripartite motif-containing 62): Trim62<tm1Akil>/Trim62<tm1Akil> PMID:23838884; Trim62<tm1Akil>/Trim62<+> PMID:23838884
- Lzts1 (leucine zipper, putative tumor suppressor 1): Lzts1<tm1Cro>/Lzts1<tm1Cro> PMID:17349584
- Prf1 (perforin 1 (pore forming protein)): Prf1<tm1Sdz>/Prf1<tm1Sdz> PMID:12093877
- Actb (actin, beta): Actb<tm2(Tag)Arge>/Actb<+> PMID:14661057
- Usp44 (ubiquitin specific peptidase 44): Usp44<tm1.2Pjgl>/Usp44<tm1.2Pjgl> PMID:23187126
- Trp53 (transformation related protein 53): Trp53<tm1Brd>/Trp53<tm1Brd> PMID:9861017; Trp53<tm1Brd>/Trp53<tm1Brd> PMID:1552940; Trp53<tm1Brd>/Trp53<+> PMID:11780111; 19 more
- Mdm2 (MDM2 proto-oncogene): Mdm2<tm4.1Glo>/Mdm2<tm4.1Glo> PMID:20832750
- Pinx1 (PIN2/TERF1 interacting, telomerase inhibitor 1): Pinx1<tm1.1Kplu>/Pinx1<+> PMID:21436583
- Cul9 (cullin 9): Cul9<tm1.2Yxi>/Cul9<+> PMID:21487039; Cul9<tm1.2Yxi>/Cul9<tm1.2Yxi> PMID:21487039
- Asxl1 (ASXL transcriptional regulator 1): Asxl1<tm1.1Mjxu>/Asxl1<+> PMID:24255920
- Exo1 (exonuclease 1): Exo1<tm2Wed>/Exo1<tm2Wed> PMID:23754438; Exo1<tm3.1Wed>/Exo1<tm3.1Wed> PMID:23754438
- Prdx1 (peroxiredoxin 1): Prdx1<tm1Rave>/Prdx1<tm1Rave> PMID:12891360
- Sptbn1 (spectrin beta, non-erythrocytic 1): Sptbn1<tm1Mish>/Sptbn1<+> PMID:20739274
- Cdkn2a (cyclin dependent kinase inhibitor 2A): Cdkn2a<tm1Rdp>/Cdkn2a<tm1Rdp> PMID:8620534; Cdkn2a<tm1(GFP)Cjs>/Cdkn2a<tm1(GFP)Cjs> PMID:14665695; Cdkn2a<tm1Nesh>/Cdkn2a<tm1Nesh> PMID:14724566; 3 more
- Kras (Kras proto-oncogene, GTPase): Kras<tm2Tyj>/Kras<+> PMID:17486075
- Fen1 (flap structure specific endonuclease 1): Fen1<tm2Klng>/Fen1<tm2Klng> PMID:18559501
- Apex1 (apurinic/apyrimidinic endonuclease 1): Apex1<tm1Ecf>/Apex1<+> PMID:11454706
- Lpo (lactoperoxidase): Lpo<em1Zlu>/Lpo<em1Zlu> PMID:34127712
- Plk1 (polo like kinase 1): Plk1<Gt(RRR358)Byg>/Plk1<+> PMID:18794363
- Ssbp2 (single-stranded DNA binding protein 2): Ssbp2<tm1Lana>/Ssbp2<tm1Lana> PMID:20348955
- Bub1b (BUB1B, mitotic checkpoint serine/threonine kinase): Bub1b<tm1.1Hsl>/Bub1b<+> PMID:23878276
- Bub1 (BUB1, mitotic checkpoint serine/threonine kinase): Bub1<tm1.1Jvd>/Bub1<tm2Jvd> PMID:17938250; Bub1<tm2Jvd>/Bub1<tm2Jvd> PMID:17938250
- Met (met proto-oncogene, receptor tyrosine kinase): Met<tm4Gvw>/Met<+> PMID:15557554; Met<tm4Gvw>/Met<+> PMID:19567831
- Nf2 (neurofibromin 2): Nf2<tm1Tyj>/Nf2<+> PMID:9553042; Nf2<tm1Gth>/Nf2<+> PMID:10887156
- Ranbp2 (RAN binding protein 2): Ranbp2<tm1Jvd>/Ranbp2<tm1.1Jvd> PMID:18394993; Ranbp2<tm1Jvd>/Ranbp2<tm1Jvd> PMID:18394993
- Arid4a (AT-rich interaction domain 4A): Arid4a<tm1Alb>/Arid4a<tm1Alb> PMID:18728284
- Atm (ataxia telangiectasia mutated): Atm<tm1Mfl>/Atm<+> PMID:12195425
- Rnf8 (ring finger protein 8): Rnf8<Gt(RRR260)Byg>/Rnf8<Gt(RRR260)Byg> PMID:20385750; Rnf8<Gt(AS0574)Wtsi>/Rnf8<Gt(AS0574)Wtsi> PMID:20385750
- Foxn1 (forkhead box N1): Foxn1<nu-str>/Foxn1<nu-str>
- Dclre1a (DNA cross-link repair 1A): Dclre1a<tm1Rleg>/Dclre1a<tm1Rleg> PMID:16260620
- Smarcb1 (SWI/SNF related BAF chromatin remodeling complex subunit B1): Smarcb1<tm1Mya>/Smarcb1<+> PMID:11263494
- Hic1 (hypermethylated in cancer 1): Hic1<tm1Sbb>/Hic1<+> PMID:12539045
- Prkar1a (protein kinase, cAMP dependent regulatory, type I, alpha): Prkar1a<tm1Gsm>/Prkar1a<+> PMID:15371594
- Recql4 (RecQ protein-like 4): Recql4<tm1Glu>/Recql4<tm1Glu> PMID:15703196
- Lats1 (large tumor suppressor): Lats1<tm1Tx>/Lats1<tm1Tx> PMID:9988269
- Fdx1 (ferredoxin 1): Fdx1<tm1Xch>/Fdx1<+> PMID:38251655
- Ing2 (inhibitor of growth family, member 2): Ing2<tm1.1Ccha>/Ing2<tm1.1Ccha> PMID:21124965
- Dgkd (diacylglycerol kinase, delta): Dgkd<Gt(RRT600)Byg>/Dgkd<+> PMID:17357084
- Cytip (cytohesin 1 interacting protein): Cytip<tm1Tes>/Cytip<tm1Tes> PMID:16809763
- Gpx7 (glutathione peroxidase 7): Gpx7<tm1Whle>/Gpx7<tm1Whle> PMID:23123197
- Cdkn2b (cyclin dependent kinase inhibitor 2B): Cdkn2b<tm1Bbd>/Cdkn2b<tm1Bbd> PMID:10880462
- Wif1 (Wnt inhibitory factor 1): Wif1<tm1Dmth>/Wif1<tm1Dmth> PMID:19307728
- Atad5 (ATPase family, AAA domain containing 5): Atad5<Gt(RRF055)Byg>/Atad5<+> PMID:21901109

Further genes annotated to more specific terms (44):
- Abraxas1 (BRCA1 A complex subunit)
- Apc (APC, WNT signaling pathway regulator)
- Becn1 (beclin 1, autophagy related)
- Cdkn1a (cyclin dependent kinase inhibitor 1A)
- Cdkn2c (cyclin dependent kinase inhibitor 2C)
- Cop1 (COP1, E3 ubiquitin ligase)
- Crebbp (CREB binding protein)
- Dkc1 (dyskeratosis congenita 1, dyskerin)
- E2f1 (E2F transcription factor 1)
- Fasl (Fas ligand)
- Fbxo4 (F-box protein 4)
- Flt3 (FMS-like tyrosine kinase 3)
- Foxo3 (forkhead box O3)
- Hat1 (histone aminotransferase 1)
- Mif (macrophage migration inhibitory factor (glycosylation-inhibiting factor))
- Mir146 (microRNA 146)
- Mmp8 (matrix metallopeptidase 8)
- Msh2 (mutS homolog 2)
- Nf1 (neurofibromin 1)
- Nfe2 (nuclear factor, erythroid derived 2)
- Nsmce2 (NSE2/MMS21 homolog, SMC5-SMC6 complex SUMO ligase)
- Plk3 (polo like kinase 3)
- Pole (polymerase (DNA directed), epsilon)
- Prdm2 (PR domain containing 2, with ZNF domain)
- Psmb9 (proteasome (prosome, macropain) subunit, beta type 9 (large multifunctional peptidase 2))
- Ptch1 (patched 1)
- Ptprz1 (protein tyrosine phosphatase receptor type Z, polypeptide 1)
- Rbm38 (RNA binding motif protein 38)
- Rcbtb2 (regulator of chromosome condensation (RCC1) and BTB (POZ) domain containing protein 2)
- S100a4 (S100 calcium binding protein A4)
- Sav1 (salvador family WW domain containing 1)
- Slc29a3 (solute carrier family 29 (nucleoside transporters), member 3)
- Smarca4 (SWI/SNF related, matrix associated, actin dependent regulator of chromatin, subfamily a, member 4)
- Stag1 (STAG1 cohesin complex component)
- Stk4 (serine/threonine kinase 4)
- Suz12 (SUZ12 polycomb repressive complex 2 subunit)
- Tnk1 (tyrosine kinase, non-receptor, 1)
- Trp53bp2 (transformation related protein 53 binding protein 2)
- Trp63 (transformation related protein 63)
- Trp73 (transformation related protein 73)
- Tsc1 (TSC complex subunit 1)
- Tsc2 (TSC complex subunit 2)
- Tusc2 (tumor suppressor 2, mitochondrial calcium regulator)
- Wwox (WW domain-containing oxidoreductase)
